Disease: Dilatation of ureter
Species: Homo sapiens
Database: DisGeNET, all sources
UMLS: C0521620
Class: Anatomical Abnormality

Score 0.1 to 0.3 (58):
ACTB, ACTG1, ACTG2, AQP2, AVPR2, BRCA1, BRCA2, CHN1, CHRM3, ERCC4, EVC, FANCA, FANCC, FANCD2, FANCE, FANCB, FANCF, FANCG, GPC4, FOXF1, FLNA, GPC3, GLI1, GLI3, MYH11,
MYLK, PLD1, RAD51, RAD51C, WFS1, XRCC2, MKKS, NAA10, TP63, TBX18, LONP1, MAD2L2, PIGN, LMOD1, SETBP1, UBE2T, MBTPS2, DYNC2LI1, RAB23, RIPK4, BCOR, FANCL, RFWD3, FANCI, FANCM,
HPSE2, PIEZO2, SOX17, PALB2, BRIP1, SLX4, EVC2, RNU4ATAC

Score below 0.1, mostly text-mined (14):
- AGTR2 (angiotensin II receptor type 2)
- GATA2 (GATA binding protein 2)
- SIX1 (SIX homeobox 1)
- AGTR1 (angiotensin II receptor type 1)
- ATM (ATM serine/threonine kinase)
- BMP4 (bone morphogenetic protein 4)
- EPHA4 (EPH receptor A4)
- EPHA7 (EPH receptor A7)
- FOXC1 (forkhead box C1)
- HOXA13 (homeobox A13)
- MYH10 (myosin heavy chain 10)
- SLC33A1 (solute carrier family 33 member 1)
- VUR (Vesicoureteral reflux)
- PGR-AS1 (PGR antisense RNA 1)
